Organism: Homo sapiens
Source: LncTarD

Positively regulated targets (1):
- HOTAIR (HOX transcript antisense RNA): Non-small cell lung cancer, tumorigenesis(+); PMID 23668363

Regulator (lncRNA or gene): COL1A1 (collagen type I alpha 1 chain)
